# intestinal epithelial structure maintenance

Organism: Homo sapiens
Source: miEAA, miRPathDB GO Biological process mature

microRNAs (1):
hsa-miR-138-5p
